TGFBR3
Homo sapiens, Enrichr library BioPlex 2017

Set type: proteins that physically interact with the named protein or belong to its complex
Resource: http://bioplex.hms.harvard.edu/

Genes (16):
ATP1B4, ST8SIA4, DEFA5, DEFA1, TAFA4, PTCH1, ITM2B, PIP5K1A, ATP1B3, DKKL1, FGF1, GPR183, CAMKV, SIAE, CANT1, KLK11
